Gene set: Parkinsonian tremor
Species: Homo sapiens
Database: Enrichr library DisGeNET
Set type: genes associated with a disease
Resource: https://www.disgenet.org

Genes (11):
FMR1, PINK1, ATP6AP2, NR4A2, POLG, VPS13C, SNCA, SNCAIP, PARK7, SYNJ1, DNAJC6
